Transcription factor: CDX4 (caudal type homeobox 4)
Species: Homo sapiens
Database: ChEA3, GTEx co-expression library
Content: the 300 genes whose expression follows the factor's most closely across GTEx samples

Co-expressed genes (300):
AADACL2 POU2F3 WNT3 GATA3 DEGS1 PLA2G4F CLEC2A BPIFC ACAD9 EDDM13 KCNK7 THEM5 LIPK SMAD5-AS1 WFDC5 TINCR LIPM KRT1 LINC02247 LGALS7 LINC00640 CD1A KLC3 TMEM45A KRT10
TNFRSF19 DSG1 GAL3ST4 DSC1 POF1B SDR9C7 TLCD3A LINC01254 BLMH CD207 ACER1 KRT77 RDH12 NKPD1 KRTDAP TFAP2A DSC3 DMKN LY6G6C WNT16 FOXN1 TUFT1 NIPAL4 GJB4 SPTSSB
ADGRF2P PNPLA1 SERPINB7 HS3ST6 IL20RB ADGRF4 DLX5 ETV3 LGALSL CARD18 SDR42E1 ELOVL4 LYPD6B ANKRD35 PARD6G ABCA12 CDHR1 KRT80 LINC01550 SERPINA12 COL17A1 SLC39A2 CLDN1 TP63 EXPH5
LINC01805 IGFL3 PLA2G4E PERP HOXC13-AS IL20RA UGT3A2 LYPD5 CENPP GJB3 CAPNS2 KRT14 CTNNBIP1 KLF4 TMEM254 OR5P3 RORA KLK7 PKP1 ALOX12B ZNF750 GAN BICD2 LRIT2 WNT4
CASP14 BNIPL ACVR2A EFNA3 SACK1B TGM5 ALOXE3 SBSN OR5P2 SERPINB5 RNF227 TFAP2C SPTLC3 KLK5 PSAPL1 OVCH2 SPPL3 MLANA IL37 SACK1C CALML5 UNC93A CERS3 DSP HOPX
IDE POU3F1 IGFL2 CCL27 LINC02067 ZNF273 TMPRSS13 LRP4-AS1 IRF6 VANGL2 RNF39 KLRF2 MLIP-IT1 TYR TET3 IFFO2 PPP1R13L JUP DLX3 CAMSAP3 ABHD12B KPLCE VAV3 MYCL GSDMA
WNT7B NECTIN4 ATP6V1C2 HR LORICRIN DCT CYP4F22 SERPINB12 KREMEN2 IL36R C3orf52 COL7A1 EPHX3 ELL3 CWH43 ASPRV1 LAMTOR4 PLA2G2F AHNAK2 DEGS2 FLG2 IL36RN STARD5 RAB40C BCL11B
LAMB4 EPHB6 PGLYRP4 IL36B KRT23 GJB5 EPHB3 CDSN XKRX FLG NLRP10 ARHGEF19 ZNF57 CHP2 PPP1R14C CASZ1 PGAP2 SLC10A6 RAPGEFL1 RPS6KB2 RALBP1 SACK1G SYT8 CARD14 TRPM1
XCR1 EFNA4 PLA2G4E-AS1 ALDH3B2 TRIM35 SLC46A2 RAB38 APCDD1 TRIM29 KLF5 FBXO28 NR1D1 GPR87 MFSD2A INKA1 IRX3 LINC01229 LINC00681 KPRP SP6 PTPN13 CXADR HNRNPA1P33 C5orf46 RDH13
FAM110A LCE2B PGLYRP3 ACVR1B CPA4 SDC1 TMEM154 SIK1 NDFIP2 IL17RE TOP6BL HLA-DQB2 GRHL2 GLTP BCL11A TREX2 C2CD4D AATBC LINC02570 LCE1C NIPAL1 ZNF385A FBXO27 KRT2 REEP4
DNASE1L2 LCE1B TCHP SDR16C5 FGF22 ANKK1 LONRF1 DAPL1 RARG EEF2K FBXW7 ARHGEF5 ACBD3-AS1 PLEKHN1 OVOL1-AS1 MGME1 IL18 CST6 VPS36 PKP3 TNS4 TRPV3 DNMBP ATP7A CDC42BPG
FGFR3 LINC01527 TP53AIP1 LCE1A RPLP1 SERPINB8 IPPK CBLC LCE2C EGFR XG SLC12A9-AS1 SLC6A9 ASCL2 LCE6A CYP27C1 TMEM86A NVL ANXA9 ELOVL1 IL38 PHLDB3 BARD1 WEE1 MAP3K1
